Set: Hypercalcemia
Species: Homo sapiens
Database: Enrichr library DisGeNET
Set type: genes associated with a disease
Resource: https://www.disgenet.org

Genes (97):
- COL10A1 (collagen type X alpha 1 chain)
- STC1 (stanniocalcin 1)
- TBL2 (transducin beta like 2)
- TCF3 (transcription factor 3)
- GAST (gastrin)
- CCNDBP1 (cyclin D1 binding protein 1)
- TRPV4 (transient receptor potential cation channel subfamily V member 4)
- TNFSF11 (TNF superfamily member 11)
- FGFR4 (fibroblast growth factor receptor 4)
- CD19 (CD19 molecule)
- IFNG (interferon gamma)
- SEPTIN4
- OXA1L (OXA1L mitochondrial inner membrane insertase)
- MDH2 (malate dehydrogenase 2)
- TRPV6 (transient receptor potential cation channel subfamily V member 6)
- PTHLH (parathyroid hormone like hormone)
- LGMN (legumain)
- RET (ret proto-oncogene)
- LIMK1 (LIM domain kinase 1)
- IL6 (interleukin 6)
- SDHAF2 (succinate dehydrogenase complex assembly factor 2)
- SCNN1G (sodium channel epithelial 1 subunit gamma)
- IL1A (interleukin 1 alpha)
- VIM (vimentin)
- WNT5A (Wnt family member 5A)
- GCM2 (GCM transcription factor 2)
- GTF2IRD1 (GTF2I repeat domain containing 1)
- CASR (calcium sensing receptor)
- VHL (von Hippel-Lindau tumor suppressor)
- IL4 (interleukin 4)
- CALCR (calcitonin receptor)
- VDR (vitamin D receptor)
- IL1B (interleukin 1 beta)
- CHGA (chromogranin A)
- IL2 (interleukin 2)
- LIF (LIF interleukin 6 family cytokine)
- PTH (parathyroid hormone)
- SDHB (succinate dehydrogenase complex iron sulfur subunit B)
- FH (fumarate hydratase)
- CCL3 (C-C motif chemokine ligand 3)
- KL (klotho)
- TP53 (tumor protein p53)
- FGFR3 (fibroblast growth factor receptor 3)
- ESR1 (estrogen receptor 1)
- MEN1 (menin 1)
- AP2S1 (adaptor related protein complex 2 subunit sigma 1)
- NIM1K (NIM1 serine/threonine protein kinase)
- GNA11 (G protein subunit alpha 11)
- SERPINH1 (serpin family H member 1)
- RFC2 (replication factor C subunit 2)
- SLC34A1 (solute carrier family 34 member 1)
- CDKN1B (cyclin dependent kinase inhibitor 1B)
- CYP27B1 (cytochrome P450 family 27 subfamily B member 1)
- MIP (major intrinsic protein of lens fiber)
- SDHC (succinate dehydrogenase complex subunit C)
- CDKN1C (cyclin dependent kinase inhibitor 1C)
- CLDN4 (claudin 4)
- S100A12 (S100 calcium binding protein A12)
- TNFRSF11B (TNF receptor superfamily member 11b)
- HLA-DRB1 (major histocompatibility complex, class II, DR beta 1)
- CDKN1A (cyclin dependent kinase inhibitor 1A)
- CALCA (calcitonin related polypeptide alpha)
- HLF (HLF transcription factor, PAR bZIP family member)
- FGF23 (fibroblast growth factor 23)
- NR4A3 (nuclear receptor subfamily 4 group A member 3)
- ALPL (alkaline phosphatase, biomineralization associated)
- TRPC3 (transient receptor potential cation channel subfamily C member 3)
- OSCP1 (organic solute carrier partner 1)
- GSTK1 (glutathione S-transferase kappa 1)
- CFTR (CF transmembrane conductance regulator)
- SLC12A1 (solute carrier family 12 member 1)
- SPINK1 (serine peptidase inhibitor Kazal type 1)
- MIA (MIA SH3 domain containing)
- HLA-DPB1 (major histocompatibility complex, class II, DP beta 1)
- CDKN2C (cyclin dependent kinase inhibitor 2C)
- POMC (proopiomelanocortin)
- CLIP2 (CAP-Gly domain containing linker protein 2)
- CDC73 (cell division cycle 73)
- TMEM127 (transmembrane protein 127)
- SDHD (succinate dehydrogenase complex subunit D)
- BAZ1B (bromodomain adjacent to zinc finger domain 1B)
- GTF2I (general transcription factor IIi)
- HPT (hypoparathyroidism)
- EGFR (epidermal growth factor receptor)
- SLCO6A1 (solute carrier organic anion transporter family member 6A1)
- PPY (pancreatic polypeptide)
- TNF (tumor necrosis factor)
- CYP2R1 (cytochrome P450 family 2 subfamily R member 1)
- CYP24A1 (cytochrome P450 family 24 subfamily A member 1)
- KIF1B (kinesin family member 1B)
- MAX (MYC associated transcriptional regulator X)
- GHRH (growth hormone releasing hormone)
- RBM45 (RNA binding motif protein 45)
- SDHA (succinate dehydrogenase complex flavoprotein subunit A)
- PTH1R (parathyroid hormone 1 receptor)
- ELN (elastin)
- CDKN2B (cyclin dependent kinase inhibitor 2B)
